# granulocyte colony-stimulating factor signaling pathway

Organism: Homo sapiens
Source: Gene Ontology annotations
Aspect: biological process
Evidence codes: IBA biological aspect of ancestor; IDA direct assay; IEA electronic annotation; IMP mutant phenotype; ISS sequence or structural similarity

The series of molecular signals initiated by the binding of the cytokine granulocyte colony-stimulating factor (G-CSF) to its receptor on the surface of a target cell, and ending with the regulation of a downstream cellular process, e.g. transcription. G-CSF binds to the receptor (CSF3R).

Genes annotated directly (5):
- CEACAM1 (CEA cell adhesion molecule 1): involved in, ISS
- CSF3 (colony stimulating factor 3): involved in, IDA (occurs in myeloid cell) PMID:23001182; IBA
- HAX1 (HCLS1 associated protein X-1): involved in, IMP (occurs in myeloid cell) PMID:23001182; IBA
- HCLS1 (hematopoietic cell-specific Lyn substrate 1): involved in, IMP (occurs in myeloid cell) PMID:23001182
- JAGN1 (jagunal vesicle mediated transporter 1): involved in, IMP PMID:25129144; IBA; IEA

Identifier: GO:0038158
Synonyms: CSF3 signaling pathway; G-CSF receptor signaling pathway; G-CSF signaling pathway; granulocyte colony-stimulating factor receptor signaling pathway
Parent terms: is a cytokine-mediated signaling pathway
